# FOS K562 HG19

Organism: Homo sapiens
Source: ChEA3, ENCODE ChIP-seq library
Content: genes bound by the factor in one ENCODE ChIP-seq experiment

Putative targets (1860):
AAMP, AARS1, AASDHPPT, ABAT, ABCA11P, ABCA15P, ABCA7, ABCB8, ABCF2, ABHD17B, ABHD2, ABHD8, ABTB2, ACAP2, ACAT2, ACBD7, ACO2, ACOT8, ACTB, ACTL6A, ACTN1, ACTR1A, ACTR1B, ACTR2, ACVR1,
ACYP1, ADAD2, ADAM9, ADD1, ADNP2, ADRM1, AEN, AFF4, AFG2B, AFMID, AGBL5, AGFG2, AGPAT1, AGPAT5, AIMP2, AIP, AK2, AKAP13, AKAP8, AKAP8L, AKR1E2, AKTIP, ALDH4A1, ALDH6A1, ALG11,
ALG12, ALKBH5, ALKBH6, ALKBH7, AMD1, AMDHD2, AMER1, ANKHD1, ANKHD1-EIF4EBP3, ANKMY2, ANKRD11, ANKRD12, ANKRD16, ANKRD27, ANKRD28, ANKRD39, ANKRD49, ANKRD54, ANKS3, ANKZF1, ANP32A, ANP32E, AP2A1, AP3D1, AP3M2,
AP4M1, AP5Z1, APC2, APEX1, APLP2, APOC1, APOC1P1, APPL1, ARAF, ARFGAP2, ARHGAP19, ARHGAP19-SLIT1, ARHGAP33, ARHGEF10, ARID4A, ARID4B, ARL13B, ARL16, ARL2, ARL2-SNX15, ARL6IP1, ARL6IP6, ARMC1, ARMC9, ARRDC4,
ARVCF, ASB7, ASF1B, ASL, ASPM, ATF2, ATF4, ATF6B, ATF7, ATF7IP2, ATG2A, ATG3, ATG9A, ATP5F1B, ATP5F1E, ATP5IF1, ATP5MC1, ATP5PD, ATP6AP1, ATP6AP2, ATP6V0B, ATP6V0D1, ATP6V1C1, ATP6V1E1, ATP6V1G1,
ATP6V1H, ATPAF2, AURKA, AURKB, B2M, B3GALT6, B9D1, BABAM1, BAG4, BAGE, BAGE2, BAGE3, BAGE4, BAGE5, BAHD1, BAIAP2, BAX, BAZ1B, BBS12, BBX, BCAS3, BCKDHB, BEST1, BHLHE40, BICD2,
BICRA, BIVM, BLM, BLOC1S1, BLOC1S3, BLZF1, BMAL1, BORA, BPGM, BRCA1, BRD8, BRIP1, BRPF3, BTD, BTN2A1, BTN2A2, BTN2A3P, BUB1, BUB3, BUD23, BZW2, CAB39L, CABIN1, CABLES2, CACNA1G,
CALM3, CALR, CALR3, CALU, CAMKK1, CAMTA1, CAND1, CANX, CAPN10, CAPN2, CASP8AP2, CAT, CBLB, CBX5, CBX8, CCDC102A, CCDC116, CCDC12, CCDC137, CCDC146, CCDC148, CCDC159, CCDC51, CCDC61, CCDC66,
CCDC70, CCDC8, CCDC85C, CCNB1, CCNB2, CCNF, CCNG1, CCNG2, CCNJ, CCNK, CCNL2, CCNYL1, CCT3, CCT6A, CCT6A2P, CD46, CDC14B, CDC20, CDC23, CDC25A, CDC25C, CDC45, CDC6, CDCA2, CDCA3,
CDCA8, CDK1, CDK19, CDK2AP2, CDK4, CDK5R2, CDK5RAP3, CDKL5, CDKN2D, CDKN3, CDNF, CDR2, CEBPG, CENPA, CENPF, CENPK, CENPM, CEP131, CEP152, CEP162, CEP164, CEP192, CEP20, CEP41, CEP44,
CEP57, CEP68, CEP85, CEP89, CETN2, CETN3, CETN4P, CFAP184, CFAP36, CFAP43, CHAC1, CHAF1A, CHCHD2, CHCHD3, CHCHD6, CHCHD7, CHD6, CHD8, CHEK2, CHKA, CHMP4A, CHP1, CHTF18, CISH, CIT,
CKAP2, CKAP2L, CKAP5, CKS1B, CKS2, CLCN6, CLCN7, CLN3, CLSTN3, CLTA, CLUHP3, CNBP, CNEP1R1, CNNM2, CNNM3, CNOT1, CNOT3, CNOT6, CNPY3, COMMD8, COMMD9, COPE, COPG2, COPS3, COPS4,
COPZ1, COQ10B, COQ7, COQ8A, COTL1, COX6B1, COX8A, CPTP, CR1L, CREB3L2, CREB3L3, CREB3L4, CRELD1, CRELD2, CRKL, CROT, CRY1, CRYZL1, CS, CSE1L, CSNK1G3, CSTF1, CTH, CTNNBL1, CTNND1,
CTNS, CTPS1, CTSA, CTTNBP2NL, CUTA, CYB5A, CYB5B, CYB5R5, CYCS, CYLD, CYP2R1, CYTH2, DANCR, DAZAP2, DBP, DBT, DCAF11, DCAF15, DCAF4, DCAF7, DCAKD, DCBLD2, DCLRE1C, DCP2, DCTN4,
DCTPP1, DCUN1D4, DCXR, DDA1, DDIT3, DDIT4, DDOST, DDX24, DDX39A, DDX49, DDX50, DDX54, DERL2, DERL3, DEXI, DGCR8, DHCR24, DHCR7, DHTKD1, DHX35, DHX38, DHX57, DIAPH3, DIP2A, DLGAP5,
DLX1, DLX2, DMAC2, DMXL1, DNAI3, DNAJB11, DNAJB5, DNAJB9, DNAJC13, DNAJC14, DNAJC27, DNAJC27-AS1, DNAJC3, DNAJC30, DNAJC8, DNAL4, DNM2, DOCK4, DOLPP1, DPF1, DPF3, DPH2, DPH3, DPP3, DPP9,
DRC10, DRC3, DRC9, DROSHA, DSCR4, DSCR8, DSE, DUSP10, DUSP19, DVL2, DYNLRB1, DYRK1B, E2F1, E2F3, E2F7, E2F8, EBAG9, EBP, ECE1, ECSIT, EDEM1, EDEM3, EDF1, EEA1, EEF1E1,
EEFSEC, EEIG1, EFCAB11, EFCAB14, EFCAB6, EHD4, EIF1, EIF2AK3, EIF2B2, EIF3F, EIF4A1, EIF4G2, EIF5, ELAC2, ELAVL1, ELK1, ELMO2, ELMOD2, ELOC, ELOVL3, ELOVL5, ELP4, EMC9, EMD, EML2,
ENHO, ENO1, ENO1-AS1, ENSA, ENTPD3-AS1, ENTPD7, EPB41, EPM2AIP1, ERAP1, ERCC1, ERCC2, ERCC8, ERI3, ERICH1, ERP29, ERRFI1, ERV3-1, ESCO2, ESS2, ESYT1, ETF1, ETFDH, ETV1, ETV5, EVI5L,
EXD1, EXOC4, EXOSC1, EXOSC2, EZH2, F11R, FAHD1, FAM117A, FAM117B, FAM120AOS, FAM161A, FAM185A, FAM204A, FAM32A, FAM76A, FAM76B, FANCA, FANCF, FANCM, FAR1, FASN, FASTKD3, FBH1, FBXL20, FBXO24,
FBXO5, FCHO1, FCRLB, FDFT1, FDPS, FDXR, FEM1A, FGD6, FGF22, FH, FHIT, FICD, FKBP14, FKBP15, FKBP3, FKBP8, FKBPL, FLAD1, FLYWCH2, FMNL3, FNBP4, FNIP1, FOSL2, FOXJ1, FOXK2,
FOXN2, FOXO1, FOXRED1, FRYL, FTL, FXR2, FYN, FZD2, G3BP1, G6PC3, GADD45A, GADD45B, GALNS, GALNT18, GALT, GANAB, GART, GATAD2A, GATAD2B, GBA1LP, GBF1, GCAT, GCDH, GCSH, GDI2,
GET3, GET4, GGCT, GGNBP2, GGPS1, GHITM, GINS2, GINS4, GIPC1, GLA, GLCCI1, GLCE, GLO1, GLRX5, GLS, GLTP, GLUL, GLYR1, GM2A, GMNN, GMPPB, GNA11, GNA12, GNAI2, GNAS-AS1,
GNAZ, GNG5, GNPTG, GNS, GOLGA2, GOLGB1, GOLIM4, GOLPH3L, GOLT1B, GOT1, GPC2, GPR108, GPR137C, GPR180, GPR3, GPR85, GPRASP3, GPX4, GRK6, GRN, GRPEL1, GRSF1, GSK3B, GSTT1, GTF2E1,
GTF2H1, GTF2IRD1, GTF2IRD2, GTF2IRD2B, GTF3C5, GTPBP1, GUSBP2, GYS1, H2AC11, H2AC12, H2AC13, H2AC15, H2AC16, H2AC17, H2AC20, H2AC21, H2AC25, H2AC4, H2AC6, H2AC7, H2AC8, H2AX, H2AZ1, H2AZ2, H2BC11,
H2BC12, H2BC13, H2BC15, H2BC17, H2BC21, H2BC26, H2BC4, H2BC5, H2BC7, H2BC8, H2BC9, H3-3B, H3C1, H3C10, H3C12, H3C2, H3C4, H4C1, HABP4, HACL1, HACL2, HAGH, HBP1, HCG25, HDAC1,
HDAC4, HDAC6, HERC3, HERPUD1, HES1, HES6, HEXA, HGS, HIBADH, HIF1A, HIGD1A, HINFP, HINT2, HIP1, HJURP, HK2, HLA-E, HLTF, HMBS, HMG20B, HMGB1, HMGB2, HMGCR, HMGCS1, HMGN1,
HMGN2, HMGN3, HMMR, HNRNPA0, HNRNPA1, HNRNPA1P10, HNRNPAB, HNRNPC, HNRNPH2, HNRNPK, HNRNPLL, HNRNPR, HNRNPUL2, HNRNPUL2-BSCL2, HOMEZ, HOXB7, HOXC13, HPS1, HPS5, HRAS, HS2ST1, HS3ST3B1, HSCB, HSF2, HSP90B1,
HSPA14, HSPA1L, HSPA5, HSPA8, HSPBAP1, HSPD1, HSPE1, HSPE1-MOB4, HTT, HTT-AS, HYCC1, HYCC2, HYKK, HYOU1, IARS1, IBTK, ID1, ID2, IDH3G, IDI1, IER5, IER5L, IFI27L1, IFT122, IFT140,
IFT27, IK, IKBKG, IL6ST, ILF2, ILF3, IMMP1L, IMMT, IMP3, INCENP, ING1, ING3, INHBE, INSIG1, INTS11, INTS3, INTS4, IP6K1, IP6K2, IQCN, ISCA2, ISG20, ISOC2, ITSN1, JMJD6,
JPT1, JPT2, JUN, JUP, KANK3, KANSL2, KAT5, KAT6B, KAT7, KATNB1, KBTBD3, KBTBD8, KCNAB2, KCNQ1OT1, KCTD2, KCTD7, KCTD9, KDM3A, KDM4A, KDM4B, KDM4C, KDM6A, KGD4, KHSRP, KIAA0319L,
KIF14, KIF18B, KIF1B, KIF20A, KIF20B, KIF22, KIF24, KIFBP, KLF10, KLF11, KLF13, KLF5, KLF6, KLF7, KLF9, KLHDC10, KLHL12, KLHL21, KLHL25, KLKP1, KMT2A, KMT5A, KMT5C, KPNA2, KPNA4,
KPNB1, KRABD5, KYAT3, L3MBTL2, LAMP1, LAMTOR1, LAPTM4A, LAS1L, LBR, LCA5, LCMT1, LENG1, LETM2, LETMD1, LIAS, LIN37, LIN52, LINC00240, LINC00265, LINC01446, LINS1, LLGL1, LMAN2, LMAN2L, LMBR1L,
LMCD1, LMLN, LMNA, LMNB1, LMO4, LMTK2, LNX2, LPXN, LRCH4, LRIF1, LRRC14, LRRC28, LRRC45, LSM1, LSM4, LTN1, LYST, LZTFL1, MACO1, MAEA, MAF1, MAGI3, MAGT1, MAML1, MANF,
MAP2K3, MAP3K14, MAP3K3, MAP4, MAPK7, MAPK9, MAPKAPK3, MAPRE1, MARCHF2, MARCHF3, MARCHF8, MATCAP1, MBD4, MBOAT2, MCCC1, MCCC2, MCM10, MCM3, MCM5, MCM6, MCM7, MCOLN1, MDC1, MEAK7, MECP2,
MED19, MED24, MED29, MED30, MED7, MED8, MEF2D, MEGF9, METRN, METTL13, METTL17, METTL23, MEX3C, MFSD1, MFSD12, MGAT2, MID1IP1, MIEF2, MIGA2, MIIP, MIR1207, MIR1208, MIR155, MIR1908, MIR210,
MIR210HG, MIR22HG, MIR3143, MIR3175, MIR3652, MIR3655, MIR3917, MIR4442, MIR4449, MIR4479, MIR4645, MIR549A, MIR638, MIR639, MIR658, MIR933, MIS12, MKI67, MLEC, MLF1, MLH1, MLLT1, MLX, MLYCD, MMAB,
MMP19, MNS1, MON1B, MORN2, MORN4, MOSPD3, MPC1, MPHOSPH8, MPND, MPRIP, MPV17L2, MPZL1, MR1, MRE11, MRPL18, MRPL28, MRPL37, MRPL4, MRPL41, MRPL51, MRPS12, MRPS30, MRTFA, MSANTD4, MSH2,
MSMO1, MSTO1, MSTO2P, MSX1, MTF1, MTFR2, MTHFD2, MTHFR, MTMR12, MTMR14, MTMR4, MTOR, MTR, MTRR, MVD, MVK, MXD1, MXD3, MXD4, MYH10, MYH14, MYH9, MYLIP, MZT1, NAA60,
NABP2, NADK2, NAGLU, NAGPA, NAIF1, NANOS1, NAP1L4, NAPA, NARF, NARS1, NBR1, NBR2, NCAPD2, NCAPD3, NCBP1, NCBP2, NCDN, NCK1, NCKAP1L, NDUFA11, NDUFA2, NDUFA6, NDUFAF2, NDUFB11, NDUFB3,
NDUFS8, NDUFV3, NEK10, NEK2, NEK7, NEMP1, NET1, NEU1, NEURL2, NF2, NFATC2IP, NFE2L1, NFKBIB, NFYA, NFYB, NGDN, NHP2, NICN1, NIPAL3, NME7, NMT1, NOL6, NONO, NPC2, NPHP4,
NPTN, NR2C2, NR3C2, NRDC, NRXN2, NSDHL, NSFL1C, NSMCE1, NUAK2, NUBP2, NUCB1, NUCB2, NUCKS1, NUCLEOLIN, NUDC, NUDCD2, NUDT16, NUDT16L1, NUDT18, NUDT2, NUDT21, NUFIP2, NUMB, NUP214, NUP43,
NUP62CL, NUP88, NUP98, NUSAP1, NXT1, OAT, OAZ1, ODAD3, OGDH, OGFOD1, OGG1, OIP5, OIP5-AS1, OLMALINC, ONECUT2, OPA3, ORC2, ORC3, ORC6, ORMDL1, ORMDL2, OS9, OSBP, OSBPL2, OSBPL3,
OSBPL9, OSGEP, OTUB2, OTUD5, OXNAD1, OXSR1, P4HB, PACSIN2, PADI2, PAF1, PAIP2B, PAK4, PAN2, PANK2, PARD6B, PARP3, PARS2, PASK, PBXIP1, PC, PCDH10, PCF11, PCIF1, PCLAF, PCNA-AS1,
PCNT, PCSK4, PCYOX1L, PDCD6, PDCL, PDE6D, PDHA1, PDIA4, PDIA6, PDK2, PDP2, PDXP, PDZD7, PEDS1, PEDS1-UBE2V1, PEF1, PER1, PER2, PER3, PEX1, PEX7, PGAP2, PGD, PGK1, PGP,
PHB1, PHF14, PHF19, PHF20, PHF2P1, PHF5A, PHF6, PHKG2, PHPT1, PHTF2, PI4K2A, PIF1, PIGA, PIGN, PIGS, PIGT, PIK3R3, PILRB, PIM2, PIM3, PIMREG, PIN1, PIN4, PIP4P1, PIP5KL1,
PITRM1, PJA2, PKNOX1, PKP4, PLA2G15, PLA2G6, PLAG1, PLCL1, PLD3, PLEKHH2, PLEKHH3, PLIN3, PLPBP, PMF1, PMF1-BGLAP, PMS1, PMS2, PMS2P1, PMS2P4, PNKD, PNN, PNPO, PNRC2, POC5, POGLUT2,
POLD2, POLD4, POLM, POLR1D, POLR1E, POLR2I, POLR3A, POLR3H, POLR3K, POLRMT, POP5, PPFIA1, PPFIA3, PPFIBP1, PPIA, PPIL1, PPM1B, PPM1K, PPOX, PPP1R3B, PPP1R3F, PPP1R7, PPP2R1A, PPP2R5A, PPP2R5D,
PPP2R5E, PPP3CA, PPP6R3, PPWD1, PQBP1, PRADC1, PRDM10, PRDM10-DT, PRDX6, PRECSIT, PRKACA, PRKCSH, PRKCZ, PRMT1, PRMT5, PRPF31, PRPF40A, PRPF40B, PRPF8, PRPSAP2, PRR11, PRR13, PRR14, PSAT1, PSMA3,
PSMA3-AS1, PSMA5, PSMB3, PSMC3IP, PSMD4, PSME3IP1, PSPH, PTBP1, PTK2B, PTMA, PTPDC1, PTPN1, PTRH1, PWWP2A, PXMP4, PYCR1, PYCR2, PYCR3, QARS, QPCTL, QRSL1, R3HDM1, RAB11B, RAB39A, RAB3A,
RAB40B, RAB40C, RAB4B, RAB4B-EGLN2, RAB5B, RAB5C, RAB6A, RAB8A, RABGAP1, RABL3, RAD51B, RAD54L, RAD9A, RALB, RALGPS1, RARS2, RASSF7, RBBP4, RBM10, RBM14, RBM14-RBM4, RBM15, RBM23, RBM27, RBM39,
RBM4, RBM42, RBM48, RBMX, RBMXL1, RBX1, RCBTB1, RCCD1, RCL1, RCN2, RECQL, RECQL4, REEP6, RELCH, RERE, RETREG2, RFPL3, RFWD3, RFX1, RFX2, RFX5, RGS9BP, RHEB, RHPN1, RMI1,
RMI2, RMND1, RMND5A, RNASEK, RND1, RNF157, RNF181, RNF20, RNF26, RNF34, RNF4, RNF44, RNF5P1, RNF6, RNFT2, RNU6ATAC, ROGDI, RP2, RPA2, RPAIN, RPL13, RPL13A, RPL13AP5, RPL14, RPL18A,
RPL36AL, RPL9, RPLP0, RPLP1, RPN2, RPS2, RPS6KA5, RPSA2, RPUSD1, RPUSD3, RPUSD4, RRAGB, RRAGC, RRBP1, RRM2, RRP9, RSBN1L, RSPH1, RSPH4A, RSPRY1, RTN4, RTN4IP1, RUMY2, RUMY4, RUSC1-AS1,
RUVBL1, RUVBL2, RWDD1, RWDD4, SACK1D, SACM1L, SAMD4B, SANBR, SAP130, SAP30L, SAP30L-AS1, SARNP, SARS2, SAXO6, SC5D, SCAI, SCAMP2, SCAND2P, SCD, SCLY, SDF2L1, SDF4, SDHD, SDSL, SEC23B,
SEC61G, SEL1L, SELENOF, SELENOI, SELENOO, SEMA4F, SEPHS2, SERTAD1, SERTAD3, SESN2, SESN3, SETD3, SETD5, SETDB2, SF1, SF3B5, SFPQ, SFXN3, SFXN5, SGO1, SGTA, SHARPIN, SHC1, SHCBP1, SHKBP1,
SHMT1, SHPK, SIRAL1, SIRT2, SIVA1, SKA2, SLC11A2, SLC13A4, SLC19A2, SLC25A19, SLC25A25, SLC25A28, SLC25A3, SLC25A35, SLC25A36, SLC25A37, SLC25A42, SLC25A44, SLC25A45, SLC26A2, SLC26A6, SLC2A6, SLC2A8, SLC31A1, SLC33A1,
SLC35A5, SLC35B2, SLC39A1, SLC39A3, SLC41A1, SLC43A2, SLC46A3, SLF2, SMAD2, SMARCA2, SNAI3-AS1, SNAP23, SND1, SNHG10, SNHG9, SNORA50C, SNORA78, SNORD104, SNORD60, SNRNP25, SNRNP40, SNRNP48, SNRPA, SNRPD2, SNRPD3,
SNRPF, SNX11, SNX32, SOCS5, SON, SORT1, SP1, SP2, SP3, SPAG7, SPATA12, SPC24, SPC25, SPCS2, SPMIP8, SPNS1, SPPL3, SPRYD3, SPSB3, SPTLC2, SQLE, SREBF2, SRF, SRM, SRP9,
SRPRA, SRRM1, SRSF2, SRSF3, SRSF6, SS18L2, SSBP3, SSR3, SSR4, SSX1, SSX2IP, SSX3, SSX5, SSX6P, ST3GAL3, STAG3, STAG3L4, STAMBP, STARD3NL, STARD4, STARD5, STARD7, STAT2, STAT3, STIL,
STIP1, STK11, STK40, STMN1, STOML2, STRBP, STRIP2, STT3A, STT3B, STX5, SUFU, SUMF1, SUMO2, SUN1, SUN2, SUOX, SUV39H1, SWI5, SWSAP1, SYF2, SYNGR4, SYNRG, SYVN1, SZT2, TACC3,
TADA2B, TAF1, TAF6L, TAF8, TARBP2, TARS1, TARS2, TBC1D22B, TBCB, TBCC, TBCCD1, TCEANC, TCERG1, TCF15, TCF3, TCP1, TCTN2, TCTN3, TDG, TDRG1, TDRKH, TECPR1, TECR, TEKT3, TENT5B,
TENT5C, TERF1, TES, TFCP2, TFPT, THADA, THAP5, THAP8, THAP9, THG1L, THRAP3, TIGD3, TIMM17A, TIMM17B, TIMM44, TIMM8B, TIPE1, TK1, TLE3, TLE4, TLE6, TM2D2, TM4SF19, TM4SF19-DYNLT2B, TM7SF2,
TMA7, TMBIM6, TMCC2, TMED1, TMEM108, TMEM116, TMEM120A, TMEM129, TMEM143, TMEM160, TMEM161A, TMEM167A, TMEM170A, TMEM183A, TMEM183BP, TMEM184C, TMEM198B, TMEM205, TMEM217, TMEM45A, TMEM53, TMEM60, TMEM9, TMEM94, TMEM97,
TMPO, TMTC4, TMX2, TMX2-CTNND1, TNFRSF12A, TNKS, TNRC6B, TOB1, TOM1L2, TOMM40, TOMM40L, TOP2A, TP53BP1, TP53TG1, TPCN1, TPD52L2, TPP1, TPP2, TPRA1, TPRG1L, TPRN, TPST1, TPX2, TRAF2, TRAF7,
TRAFD1, TRAPPC11, TRAPPC2L, TRAPPC6A, TRIB1, TRIM11, TRIM24, TRIM35, TRIM45, TRIM68, TROAP, TSLIG1, TSLIG3C, TSPAN15, TSPAN31, TSPAN33, TSPYL1, TSPYL2, TSTD2, TTBK2, TTC16, TTF2, TTK, TTLL11, TTLL5,
TTYH3, TUBB4B, TUG1, TULP3, TUSC2, TUT1, TXNDC16, TXNIP, TXNL4B, TYK2, TYW1, TYW1B, UBALD2, UBAP2, UBB, UBE2B, UBE2F, UBE2F-SCLY, UBE2I, UBE2Q1, UBE2S, UBE2T, UBN1, UBP1, UBR5,
UCP2, UFD1, UGP2, UHRF1, ULK4, UNG, UPRT, USF3, USP1, USP16, USP20, USP42, USP5, UTP11, UTP25, UVRAG, UVSSA, UXT, VAMP1, VBP1, VCL, VCP, VEZT, VIM, VIRMA,
VMAC, VPS11, VPS26A, VPS26B, VPS33A, VPS35, VRK1, VRK3, VTRNA1-3, VWA5A, WAPL, WARS1, WASF2, WASF3, WASHC2A, WASHC2C, WASHC2EP, WBP1, WBP11, WBP2, WDR19, WDR25, WDR45, WDR59, WDR6,
WDR62, WDR81, WDR89, WDTC1, WFS1, WHAMM, WIPI1, WRAP73, WWP2, XAB2, XBP1, XPO1, XRCC3, XRCC4, XRRA1, YBX1, YIF1A, YIPF4, YJU2, YJU2B, YPEL1, YPEL2, YPEL5, YWHAQ, ZBED5,
ZBTB11, ZBTB20, ZBTB3, ZBTB40, ZBTB5, ZBTB7B, ZC3H6, ZC3H7A, ZCCHC17, ZDHHC12, ZDHHC13, ZDHHC16, ZDHHC24, ZDHHC5, ZDHHC9, ZFAND2A, ZFP64, ZFP91, ZFP91-CNTF, ZFYVE21, ZKSCAN5, ZMAT2, ZMYM2, ZMYM5, ZMYND19,
ZMYND8, ZNF100, ZNF101, ZNF107, ZNF138, ZNF143, ZNF165, ZNF17, ZNF174, ZNF195, ZNF211, ZNF213, ZNF253, ZNF254, ZNF257, ZNF267, ZNF273, ZNF277, ZNF280A, ZNF292, ZNF367, ZNF416, ZNF419, ZNF43, ZNF430,
ZNF431, ZNF44, ZNF441, ZNF443, ZNF473, ZNF493, ZNF507, ZNF513, ZNF519, ZNF526, ZNF552, ZNF555, ZNF556, ZNF563, ZNF564, ZNF57, ZNF574, ZNF586, ZNF595, ZNF597, ZNF626, ZNF627, ZNF628, ZNF669, ZNF675,
ZNF678, ZNF680, ZNF681, ZNF687, ZNF688, ZNF689, ZNF691, ZNF695, ZNF700, ZNF714, ZNF718, ZNF726, ZNF738, ZNF76, ZNF77, ZNF774, ZNF775, ZNF776, ZNF785, ZNF789, ZNF8, ZNF823, ZNF837, ZNF862, ZNF92,
ZNF93, ZRANB3, ZSCAN2, ZSCAN20, ZSCAN31, ZSCAN32, ZSWIM1, ZSWIM3, ZSWIM4, ZWINT
